# oral region gland

Organism: Mus musculus
Source: Alliance of Genome Resources curated wild-type expression
Aspect: anatomical structure
Further genes annotated only to more specific terms: 2746

Genes expressed here (48):
- Lamc1 (laminin, gamma 1): (TS20, RT-PCR) PMID:17601529
- Tgif2 (TGFB-induced factor homeobox 2): (TS20, RNA in situ) PMID:15749073
- Dusp6 (dual specificity phosphatase 6): (TS22, RNA in situ) PMID:11960712
- Egfr (epidermal growth factor receptor): (TS20, RT-PCR) PMID:15254894
- Lamc3 (laminin gamma 3): (TS20, RT-PCR) PMID:17601529
- Hpse (heparanase): (TS20, RT-PCR) PMID:17959718
- Mir17 (microRNA 17): (TS19, RT-PCR) PMID:21660949
- Erbb2 (erb-b2 receptor tyrosine kinase 2): (TS20, RT-PCR) PMID:15254894
- Foxa2 (forkhead box A2): (TS20, RNA in situ) PMID:8187630; (TS19, RNA in situ) PMID:8187630
- Hmx2 (H6 homeobox 2): (TS20, RNA in situ) PMID:11091080
- Mir18 (microRNA 18): (TS19, RT-PCR) PMID:21660949
- Foxc1 (forkhead box C1): (TS20, RNA in situ) PMID:9545561
- Lamb3 (laminin, beta 3): (TS20, RT-PCR) PMID:17601529
- Cxcr4 (C-X-C motif chemokine receptor 4): (TS20, RNA in situ) PMID:20003423
- Barx2 (BarH-like homeobox 2): (TS19, RNA in situ) PMID:15800003
- Tgfa (transforming growth factor alpha): (TS20, RT-PCR) PMID:11518516
- Mir19b-2 (microRNA 19b-2): (TS19, RT-PCR) PMID:21660949
- Cxcl12 (C-X-C motif chemokine ligand 12): (TS20, RNA in situ) PMID:20003423
- Cd99l2 (CD99 antigen-like 2): (TS20, RNA in situ) PMID:12706889
- Egf (epidermal growth factor): (TS20, RT-PCR) PMID:11518516
- Lama5 (laminin, alpha 5): (TS20, RT-PCR) PMID:17601529
- Erbb3 (erb-b2 receptor tyrosine kinase 3): (TS20, RT-PCR) PMID:15254894
- Eya2 (EYA transcriptional coactivator and phosphatase 2): (TS20, knock-in reporter) PMID:33715274
- Fgf10 (fibroblast growth factor 10): (TS20, RT-PCR) PMID:17959718; (TS20, RNA in situ) PMID:22972661
- Lama4 (laminin, alpha 4): (TS20, RT-PCR) PMID:17601529
- Lama1 (laminin, alpha 1): (TS20, RT-PCR) PMID:17601529
- Areg (amphiregulin): (TS20, RT-PCR) PMID:11518516
- Lama2 (laminin, alpha 2): (TS20, RT-PCR) PMID:17601529
- Zfp750 (zinc finger protein 750): (TS23, RNA in situ) PMID:21267068
- Mir19b-1 (microRNA 19b-1): (TS19, RT-PCR) PMID:21660949
- Hbegf (heparin-binding EGF-like growth factor): (TS20, RT-PCR) PMID:11518516
- Lamb2 (laminin, beta 2): (TS20, RT-PCR) PMID:17601529
- Lamc2 (laminin, gamma 2): (TS20, RT-PCR) PMID:17601529
- Spire2 (spire type actin nucleation factor 2): (TS23, RNA in situ) PMID:21267068
- Erbb4 (erb-b2 receptor tyrosine kinase 4): (TS20, RT-PCR) PMID:15254894
- Mir20a (microRNA 20a): (TS19, RT-PCR) PMID:21660949
- Nrg1 (neuregulin 1): (TS20, RT-PCR) PMID:15254894; (TS20, western) PMID:15254894
- Hspg2 (perlecan (heparan sulfate proteoglycan 2)): (TS20, RT-PCR) PMID:17959718
- Hr (Hr, lysine demethylase and nuclear receptor corepressor): (TS20, RNA in situ) PMID:10536052
- Lama3 (laminin, alpha 3): (TS20, RT-PCR) PMID:17601529
- Mir92-1 (microRNA 92-1): (TS19, RT-PCR) PMID:21660949
- Tcf7 (transcription factor 7, T cell specific): (TS21, RNA in situ) PMID:8223271
- Cse1l (chromosome segregation 1 like): (TS23, RNA in situ) PMID:21267068
- Hmx3 (H6 homeobox 3): (TS20, RNA in situ) PMID:11091080
- Foxa1 (forkhead box A1): (TS19, RNA in situ) PMID:8187630; (TS20, RNA in situ) PMID:8187630
- Esrp1 (epithelial splicing regulatory protein 1): (TS20, RNA in situ) PMID:23233200
- Lamb1 (laminin B1): (TS20, RT-PCR) PMID:17601529
- Mir19a (microRNA 19a): (TS19, RT-PCR) PMID:21660949

Identifier: EMAPA:16723
Parent terms: is a gland; part of oral region
Child terms with annotated genes: salivary gland (2781)
